Organism: Homo sapiens
Source: Harmonizome dataset DISEASES Text-mining Gene-Disease Association Evidence Scores
Set type: disease
Association: gene-disease associations from automated text-mining of biomedical literature
Measurement: association by text-mining

Genes (75):
PTH MEN1 CASR CDC73 ALPP ALPG ALPL CALCA BGLAP PTHLH RET GAST SPINK1 VDR ALB EMP1 CCND1 SOST CHGA LRRC4C FGF23 B3GALT2 PPY INS COL1A2
CDKN1B CDH17 BSPRY ACP6 REN KL SST ACP3 FBN2 PHPT1 NPSR1 PTH1R CRTAC1 IGF1 MGAM GCG AP2S1 GHRH TNFRSF11B ORAI2 GCM2 SPTA1 ACAA1 PRKCZ FRRS1L
HIP1 KNTC1 KHDRBS3 SOX3 POMC ALX1 PCYT1A TG FLAD1 GLRX2 UCHL5 MN1 PRL SPARC RNF115 SDHAF2 KCNJ16 ELF4 IL6 AIP MAN1A1 TRH DTNBP1 OAF PAX1

Set: primary hyperparathyroidism
Xref MGI. (Human Disease Ontology, DOID_11202)
